JUND (JunD proto-oncogene, AP-1 transcription factor subunit) (part 6 of 9)
Homo sapiens, UniBind robust binding sites

Method: ChIP-seq peaks with a well-placed motif match, within 1000 bases of a transcription start site; from most of the collection's experiments

Genes with a site, most supported first, continued:
ZNF550, ZNF134, ZNF606, ZSCAN1, ERVK3-1, ZNF497, ENSG00000252211, ENSG00000268230, ENSG00000269054, AC012313.7, SLC27A5, AC012313.9, ADI1, LOC124907725, SOX11, ENSG00000224128, RSAD2, CMPK2, ENSG00000225642, AC082651.4, TAF1B, CYS1, AC104794.2, HPCAL1, PDIA6,
FLJ33534, CIMIP5, MIR4429, CDK8P1, LPIN1, ENSG00000290030, LOC100506474, MYCNUT, GACAT3, AC010745.4, ENSG00000289364, AC104623.1, CYRIA, AC008164.1, RN7SKP168, MSGN1, ENSG00000235911, MATN3, HS1BP3-IT1, AC010872.2, ENSG00000228999, LINC01884, AC012506.3, PFN4, ENSG00000276087,
ITSN2, EFR3B, ENSG00000217643, RAB10, SELENOI, ADGRF3, SLC35F6, AGBL5, PREB, EIF2B4, SNX17, PPM1G, SPATA31H1, RNA5SP89, ALK, ENSG00000270422, NLRC4, LOC100271832, ENSG00000223951, ENSG00000119812, CRIM1, CRIM1-DT, VIT, HEATR5B, GPATCH11,
PRKD3, ENSG00000285925, AC016995.1, MAP4K3, LINC01794, COX7A2L, MTA3, LINC01819, AC010883.3, RN7SL531P, CAMKMT, ENSG00000228481, RPL36AP14, LINC01820, LINC02583, LOC124906002, ENSG00000284608, AC093732.1, BCYRN1, RN7SKP119, LOC105374593, PSME4, CIMIP6, ENSG00000228108, VRK2,
AC068193.1, RPL31P30, ENSG00000277498, AC107081.4, AC093159.1, AC092155.1, AC092567.1, RPS20P9, OTX1, AC007880.1, ACTR2, RN7SL635P, AC118345.1, LINC02831, PNO1, DNAAF10, PPP3R1-AS1, CNRIP1, ARHGAP25, BMP10, GFPT1, SMANTIS, ENSG00000275381, LINC01816, C2orf42,
PCYOX1, MPHOSPH10, ENSG00000289327, ALMS1, ENSG00000285068, LOC112268419, DGUOK-AS1, AC073046.1, KRT18P26, AUP1, HTRA2, HK2, HK2-DT, LINC01293, POLE4, MIR5000, SUCLG1, ENSG00000289076, TMSB10, KCMF1, ENSG00000290085, ENSG00000225787, TGOLN2, ENSG00000290110, RN7SL126P,
SFTPB, ENSG00000232508, ENSG00000235186, ENSG00000273265, AC079447.1, C2orf15, LYG2, TXNDC9, EIF5B, REV1, ENSG00000230140, IL18RAP, ENSG00000277527, ENSG00000234177, AC018802.2, UXS1, AC108868.1, ENSG00000238250, LINC01885, GMCL1P2, ENSG00000271284, AC011753.2, ACOXL-AS1, ZC3H8, IL36A,
PAX8-AS1, ACTR3, ACTR3-AS1, RNU7-190P, ENSG00000236255, EN1, TMEM185B, NIFK, ENSG00000286481, LINC01941, SAP130, ENSG00000229758, NCKAP5, ENSG00000228098, ACMSD, RAB3GAP1, G3BP1P1, R3HDM1, ZRANB3, LCT-AS1, LINC02631, AC092620.2, TEX41, ACVR2A, CACNB4,
ENSG00000283228, AC079790.1, STAM2, AC079790.2, AC012066.2, ENSG00000226213, AC096589.1, ENSG00000286530, RNU6-580P, WDSUB1, MARCHF7, AC009961.1, DPP4, ENSG00000230918, FAP, RPL7P61, ENSG00000283657, ABCB11, METTL5, GAD1, AC007405.2, ENSG00000224553, DCAF17, METTL8, CYBRD1,
DLX1, RAPGEF4, ENSG00000289296, ATP5MC3, HOXD8, PPIAP67, ENSG00000225808, AC019080.5, LOC124906145, RNU5E-9P, FKBP7, AC009948.3, PDE1A, DNAJC10, AC093639.2, FSIP2, ENSG00000226747, ENSG00000224063, ENSG00000226553, GULP1, MIR1245A, MIR1245B, PMS1, MFSD6, ENSG00000290089,
STAT4, MYO1B, MYO1B-AS1, ENSG00000274845, LINC01827, DNAH7, GTF3C3, ANKRD44, ENSG00000225979, SF3B1, HSPE1, MARS2, AC020718.1, C2orf69, LOC101927687, RNY4P34, AOX1, ENSG00000244301, MPP4, SNORD70, ICA1L, CYP20A1, ENSG00000289294, AC080075.1, PARD3B,
NRP2, ENSG00000225216, NDUFS1, EEF1B2, ENSG00000231653, PLEKHM3, ENSG00000228111, ENSG00000288732, MREG, SMARCAL1, ENSG00000235042, AC073321.1, ARPC2, AC021016.3, USP37, CNOT9, AC009974.1, FEV, CRYBA2, CFAP65, GMPPA, AC053503.5, LOC105373888, ENSG00000231802, MIR4268,
ENSG00000233299, MRPL44, ENSG00000228681, FAM124B, CUL3, LOC124900533, COL4A4, SCYGR1, DNER, ENSG00000283451, RNU6-451P, ENSG00000283202, PSMD1, RNU1-93P, NUCLEOLIN, NMUR1, MIR1471, ECEL1P2, AC068134.2, UGT1A6, UGT1A4, MROH2A, SPP2, ENSG00000279218, AC084030.1,
ILKAP, ENSG00000283635, KIF1A, AGXT, FARP2, STK25, ENSG00000289555, DTYMK, ENSG00000289556, RAD21L1, AL136531.1, FKBP1A, ENSG00000274322, MIR6869, LOC100289473, PDYN-AS1, STK35, DNAAF9, ADISSP, CENPB, AL356414.1, LINC01433, ENSG00000233578, CHGB, ENSG00000215589,
CRLS1, FERMT1, AL080248.1, AL353612.1, AL354824.1, MKKS, SLX4IP, AL109837.3, AL136460.1, SPTLC3, ESF1, NDUFAF5, MACROD2-IT1, AL049794.2, AL121892.1, ENSG00000237259, ENSG00000232675, RIN2, CFAP61, CRNKL1, LINC00261, ENTPD6, PYGB, NINL, VN1R108P,
ENSG00000227195, CDK5RAP3P1, MIR3193, XKR7, AL133343.1, E2F1, PROCR, ENSG00000279253, UQCC1, GDF5, CEP250, CNBD2, AL035420.3, DLGAP4, MYL9, DLGAP4-AS1, CTNNBL1, BPI, LBP, LOC124904975, AL133419.1, PLCG1, PLCG1-AS1, CHD6, L3MBTL1,
ENSG00000215467, STK4, ENSG00000283142, LOC101929863, ACOT8, ZSWIM3, SPATA25, SLC35H1, EYA2, ENSG00000289072, CSE1L, CSE1L-DT, STAU1, UBE2V1, LINC01524, ENSG00000275958, AL391097.3, ENSG00000241721, ENSG00000236352, RNU4ATAC7P, RNU6-929P, RAE1, ZBP1, LINC01711, AL121917.2,
LOC105372705, PSMA7, SS18L1, MTG2, ENSG00000289537, LOC105376995, ENSG00000273812, ENSG00000289634, ENSG00000277496, ENSG00000223669, LINC00659, NKAIN4, PPDPF, GMEB2, MIR647, AC079801.1, SAMSN1-AS1, RBMX2P1, ENSG00000288555, AP001172.2, CXADR, BTG3, ENSG00000234340, RNU2-55P, AP001596.1,
CYYR1-AS1, LINC01695, ENSG00000232855, KRTAP27-1, TIAM1, SCAF4, MRAP, OLIG2, IFNGR2, ENSG00000289939, DNAJC28, DONSON, ITSN1, CRYZL1, SLC5A3, MRPS6, ENSG00000272657, ENSG00000288711, AP000696.3, ENSG00000237646, ENSG00000215734, ENSG00000235888, MX1, C2CD2, ENSG00000289322,
UBASH3A, ENSG00000237864, PFKL, ENSG00000228709, TSPEAR-AS1, ENSG00000182912, ENSG00000289009, COL18A1, ENSG00000273796, MIR6815, AL133493.2, AP001476.2, LOC128092249, TMEM121B, CECR3, ENSG00000231004, BID, LINC00528, DGCR2, HIRA, AC000068.2, ENSG00000289960, RPL8P5, ARVCF, ENSG00000284060,
P2RX6, ENSG00000284130, YDJC, AP000553.9, MAPK1, ENSG00000253242, IGLV10-54, IGLVI-42, ENSG00000226595, ZNF280A, PRAME, PRAME-AS, ENSG00000253120, IGLV3-32, IGLV3-7, GNAZ, ZDHHC8BP, LRP5L, MYO18B, MIATNB, ENSG00000276991, AL008638.3, LINC01638, Z93930.3, ZNRF3,
C22orf31, KREMEN1, RNU6-1219P, EMID1, NEFH, ENSG00000289846, LIF, LIF-AS2, ENSG00000279699, RNF215, MTFP1, TCN2, MORC2, TUG1, RNU6-1128P, ENSG00000285404, ENSG00000227813, RFPL3S, BPIFC, LINC01399, MCM5, ENSG00000288777, AL049747.1, Z82217.1, APOL2,
Z82215.1, NCF4, CSF2RB, ENSG00000231467, LGALS1, PICK1, ENSG00000291015, AL021707.3, AL021707.5, AL021707.7, APOBEC3C, ENSG00000284554, PDGFB, AL031590.1, SACK1F, RPL4P6, RBX1, L3MBTL2, PMM1, SMIM45, SEPTIN3, RRP7A, CYB5R3, ARFGAP3, TTLL1-AS1,
TTLL1, PNPLA3, LINC00229, NUP50, NUP50-DT, ENSG00000235159, ENSG00000289044, MIR3667HG, BRD1, ZBED4, ALG12, CRELD2, PANX2, SELENOO, TRABD-AS1, MAPK12, MAPK11, SBF1, ADM2, SCO2, TYMP, KLHDC7B, LRRN1, ITPR1, ENSG00000275981,
SSUH2, SRGAP3, SRGAP3-AS4, OGG1, JAGN1, PRRT3-AS1, CIDECP1, TATDN2, ENSG00000289763, ENSG00000272410, SLC6A1-AS1, CHCHD4, LINC01267, SH3BP5, ENSG00000226427, MIR4270, AC090945.1, LINC00690, ENSG00000226441, AC132807.1, ENSG00000228956, UBE2E2, UBE2E2-DT, ENSG00000289130, ENSG00000272554,
EIF3KP2, AC099535.2, SLC4A7, LINC01980, CMTM6, TRIM71, CCR4, FBXL2, LOC124909362, ENSG00000224080, ITGA9-AS1, PLCD1, ACVR2B-AS1, DDTP1, SCN10A, MYRIP, ZNF620, LOC105377043, ENSG00000289558, NKTR, ENSG00000230084, ENSG00000277509, ZNF660, ENSG00000186448, ENSG00000233509,
ZNF502, ENSG00000236930, CXCR6, ENSG00000226933, PRSS50, ENSG00000206549, ENSG00000226074, ENSG00000284672, SETD2, ENSG00000227398, KIF9, KLHL18, ENSG00000280173, MIR1226, ENSG00000164053, AC134772.1, IP6K2, MIR6890, KLHDC8B, USP4, MIR5787, HYAL1, RNA5SP131, PCBP4, ABHD14A-ACY1,
ABHD14A, MIRLET7G, NT5DC2, ITIH4, SNORD38C, CACNA2D3, ERC2, FLNB, AC137936.1, ACOX2, CFAP20DC, ENSG00000243295, PSMD6-AS1, MIR1284, LOC105377155, AC112219.2, RNU1-62P, MTCO3P47, SHQ1, GXYLT2, ENSG00000243694, AC099542.1, AC017015.2, LOC102723364, LOC128031834,
NSUN3, DHFR2, ENSG00000244153, ENSG00000239445, LOC124906343, TMEM45A, ADGRG7, LINC01215, GUCA1C, MORC1, ENSG00000289358, LOC105374042, CCDC80, LINC02042, RMP64, NEPRO-AS1, ENSG00000239453, USF3, ENSG00000239280, NAA50, TIGIT, ZBTB20-AS3, DRG1P2, PLA1A, COX17,
GSK3B-DT, NDUFB4, RNU4-62P, RN7SL172P, HCLS1, ADCY5, 7SK, ITGB5, HEG1, ENSG00000229048, CFAP100, CFAP100-DT, TXNRD3, NUP210P1, PLXNA1, DNAJB8, CNBP, LOC105374101, MBD4, IFT122, TMCC1, ENSG00000249253, COL6A5, ACAD11, ENSG00000244062,
C3orf36, ENSG00000243832, AC010207.1, IL20RB, LINC01391, ENSG00000178631, ENSG00000249540, ATR, SLC9A9, PLSCR4, PLSCR2, ENSG00000241993, CP, ENSG00000240216, ENSG00000271711, P2RY13, MBNL1-AS1, MME, GMPS, RNA5SP146, RSRC1, B3GALNT1, MTND4LP10, ENSG00000242178, RPL21P43,
LRRC31, GPR160, RNU4-38P, ENSG00000289233, SLC2A2, RNU6-348P, MTCO1P58, FNDC3B, ENSG00000289417, LOC124900562, PIK3CA, PIK3CA-DT, ZNF639, ENSG00000241946, ENSG00000242068, ATP11B, ENSG00000240063, MCCC1, MCF2L2, ABCC5-AS1, ENSG00000272721, EIF2B5, THPO, CHRD, EPHB3,
MAGEF1, LOC107986163, LIPH, LINC02052, FETUB, HRG, KNG1, LINC02043, RPL39L, LOC101929106, TPRG1, P3H2, CLDN1, UTS2B, ENSG00000223812, ENSG00000232874, CPN2, ENSG00000288979, SDHAP2, MIR570, NRROS, ENSG00000288990, PIGX, CEP19, ENSG00000233487,
BDH1, RUBCN, ENSG00000226435, ENSG00000291192, AC078852.1, SLBP, FGFR3, POLN, HAUS3, ENSG00000290263, ENSG00000280310, EVC2, MRFAP1L2, AFAP1, ABLIM2, SLC2A9, LOC100422637, ZNF518B, ENSG00000287154, LOC107986178, NKX3-2, PROM1, KCNIP4, ENSG00000250243, RPL31P25,
CCDC149, TBC1D19, AC024132.1, LINC02261, AC068944.1, LOC100533708, ENSG00000261761, RNA5SP158, TLR10, TLR1, KLB, UGDH, UGDH-AS1, ENSG00000248780, APBB2, LIMCH1, TMEM33, ENSG00000249771, KCTD8, ENSG00000251159, GABRA2, ATP10D, ENSG00000286294, NIPAL1, CNGA1,
RNU6-838P, TEC, FRYL, OCIAD2, DCUN1D4, FIP1L1, ENSG00000282278, AC098868.1, AC110611.1, CEP135, ENSG00000280285, AC096588.1, ENSG00000205682, TMPRSS11F, LOC101930041, UGT2A3P7, UGT2A2, ENAM-AS1, UTP3, GC, ALB, UMLILO, INKILN, PPBPP1, CXCL3,
PPBPP2, AREG, BTC, PARM1, USO1, RNU2-16P, ENSG00000233860, AC107072.1, ENSG00000234036, FRAS1, HIGD1AP13, RASGEF1B, ABRAXAS1, AC021192.1, WDFY3, MAPK10, PTPN13, ENSG00000249262, SPP1, TIGD2, AC104785.1, AC105445.1, ENSG00000249049, ATOH1, AC108067.1,
RAP1GDS1, ENSG00000214559, ENSG00000289532, ADH5, LOC100507053, ADH6, DAPP1, H2AZ1, ENSG00000245322, DYNLL1P6, PPP3CA, PPP3CA-DT, BANK1, SLC39A8, NFKB1, AF213884.3, RPL21P49, ENSG00000251571, CXXC4-AS1, HADH, OSTC, ETNPPL, SEC24B, SEC24B-AS1, CFI,
ENSG00000285330, EGF, ELOVL6, ENSG00000249519, ENSG00000288691, FAM241A, PDE5A, TNIP3, IL21-AS1, AC053545.1, FGF2, LOC124900774, FAT4, LOC105377411, HSPA4L, LINC03140, LINC02377, AC115622.1, PES1P1, AC015631.1, AC112236.2, ENSG00000201533, CLGN, ENSG00000245112, ENSG00000248924,
ENSG00000273621, SMAD1, LINC02507, LRBA-AS1, SNORD73A, FHIP1A, FHIP1A-DT, AC097375.5, TMEM154, ENSG00000287642, SFRP2, ENSG00000280241, MAP9, AC096736.2, LINC02272, NUDT19P5, LOC101928007, NPY1R, ENSG00000177803, MARCHF1, LOC100420385, SH3RF1, LINC02275, LINC02174, SAP30,
LINC02269, AC020551.1, ENSG00000177822, AC108142.1, DCTD, ENSG00000250636, CDKN2AIP, ING2-DT, ENSG00000271538, LINC01093, TRPC6P7, SLC25A4, CFAP97, ENSG00000285745, FAT1, TRIML2, AHRR, SLC9A3-OT1, ENSG00000225138, MIR4456, CLPTM1L, ENSG00000286388, LPCAT1, NDUFS6, AC126768.3,
MED10, ENSG00000287031, CFAP90, MTRR, FASTKD3, ENSG00000271980, MARCHF6, ROPN1L, ENSG00000250600, AC092336.1, TRIO, MIR4637, ENSG00000250247, FBXL7, RNA5SP178, RETREG1, RNA5SP180, CDH18, TMEM183AP2, SLC45A2, LOC124900957, DNAJC21, UGT3A1, SKP2, LMBRD2,
ENSG00000248461, EGFLAM, EGFLAM-AS2, EGFLAM-AS1, LIFR-AS1, MIR3650, C9, LINC02104, LINC00604, RPL37, GHR, AC008945.1, ENSG00000177738, ENSG00000251131, ENSG00000261604, C5orf34, AC114956.1, PARP8, ENSG00000279470, ENSG00000286048, NDUFS4, LINC02105, ENSG00000249843, GPX8, ENSG00000279883,
PLPP1, SLC38A9, ANKRD55, HMGN1P17, LOC101928505, PLK2, SMIM15, ENSG00000251279, ENSG00000288936, ENSG00000269961, ENSG00000248846, TILRLS, ENSG00000253801, ENSG00000215006, OCLN, MCCC2, ENSG00000249085, ENSG00000242602, LINC01332, NSA2, GFM2, ENSG00000271714, ANKRD31, HMGCR, AC008897.2,
SAP18P1, RNA5SP186, ENSG00000251235, F2R, ENSG00000225407, RN7SL208P, HMGB1P35, RPS3AP20, ENSG00000244076, ANKRD34B, AC008434.1, ENSG00000251450, ENSG00000248192, ENSG00000214853, MEF2C-AS1, ARRDC3, NR2F1, MIR2277, ENSG00000287180, ARSK, SKIC3, RFESD, ENSG00000289337, AC099509.2, ENSG00000251513,
RIOK2, AC008883.3, LOC105379104, PDZPH1P, AC024587.2, SLC25A46, ENSG00000224032, SNORA13, DCP2, MCC, LOC124901048, SEMA6A, AC011416.3, PRRC1, ENSG00000250603, SLC12A2, SLC12A2-DT, ISOC1, LYRM7, CDC42SE2, AC063976.1, IRF1, ENSG00000230612, LEAP2, AC010307.3,
TCF7, PITX1, AC008406.3, IL9, SMAD5, SMAD5-AS1, ENSG00000274934, NPY6R, PKD2L2, ENSG00000250159, FAM13B, ENSG00000246323, RNU6-1148P, EGR1, ENSG00000280987, SNHG4, MATR3, STING1, ANKHD1, ANKHD1-EIF4EBP3, PCDHB15, PCDHGB6, PCDHGA11, RELL2, HDAC3,
FCHSD1, PCDH1, ENSG00000254099, ENSG00000230789, ENSG00000231579, ENSG00000239602, SPINK14, RNU6-732P, PCYOX1L, CD74, ENSG00000253852, SMIM3, LOC100419553, TNIP1, CCDC69, CLMAT3, MFAP3, FAM114A2, AC008625.1, HAND1, ENSG00000254163, HAVCR2, MED7, CYFIP2, AC008676.1,
SOX30, RNF145, LOC124900203, AC008703.1, PWWP2A, ENSG00000254186, MAT2B, LSM1P2, ENSG00000229119, FBLL1, LCP2, TLX3, ENSG00000275038, FGF18, LOC105377724, UBTD2, ENSG00000280318, ERGIC1, AC008429.3, BNIP1, ENSG00000253172, AC091393.2, CEP192P1, FAF2, UNC5A,
ZNF346, GMCL2, PHYKPL, ZNF879, RUFY1, MAPK9-DT, ENSG00000280161, AL033381.2, ENSG00000289842, LINC01600, LINC02521, WRNIP1, SERPINB9, SERPINB6, ENSG00000272277, BPHL, ENSG00000270504, MIR7853, MIR5683, TXNDC5, AL359378.1, ADTRP, EDN1, LOC100130357, AL008729.2,
ENSG00000237786, RANBP9, ENSG00000234261, ENSG00000287626, ENSG00000232947, MYLIP, ENSG00000217078, ENSG00000286631, DCDC2, ENSG00000262400, H2AC6, H2BC6, ENSG00000283064, H2AC7, ENSG00000282988, H3C6, H2BC9, H2AC10P, H2BC10, LOC101928743, LOC105374988, ZNF322, H2AC11, H4C9, ENSG00000290032,
ENSG00000290009, POM121L2, LINC01012, H2BC14, H2AC14, ENSG00000273712, ENSG00000225173, RN7SL471P, LINC01015, C6orf136, GTF2H4, ENSG00000288473, MUC22, HLA-C, ENSG00000288813, ENSG00000228432, HLA-B, AL671883.3, MICB-DT, NCR3, HSPA1A, HSPA1L, SNORD48, SNORD52, EHMT2,
ZBTB12, ENSG00000244255, SKIC2, NELFE, MIR6721, HLA-DQB1, HLA-DOB, PSMB8-AS1, PSMB8, PSMB9, HLA-DMB, HLA-DPB2, ENSG00000291111, B3GALT4, ZBTB22, DAXX, KIFC1, ENSG00000204188, RN7SL26P, IP6K3, PPARD, ENSG00000227154, RPL10A, LOC124900228, AL033519.5,
AL122034.1, FGD2, CCDC167, MIR4462, TUBBP9, UNC5CL, NFYA, OARD1, TREML2, PGC, AL365205.4, PEX39, ENSG00000288564, DNPH1, ENSG00000219222, ZNF318, MIR6780B, EXOSC8P1, AL136131.2, AL109615.4, TMEM63B, MRPL14, MIR4647, RHAG, PGK2,
LOC101927020, TRAM2, TRAM2-AS1, ENSG00000270382, GSTA4, RN7SK, TINAG, ZNF451, ENSG00000220030, PHF3, EYS, ENSG00000237643, KCNQ5-AS1, KHDC1L, ENSG00000226840, COX7A2, AL591030.1, LCAL1, LCA5, BCKDHB, AL359715.1, ENSG00000279022, TPBG, ENSG00000286875, DOP1A,
PGM3, RWDD2A, ENSG00000230852, LINC02535, PKMP3, ENSG00000218561, CGA, ENSG00000216324, ENSG00000218793, TUBB3P1, ANKRD6, LYRM2, ENSG00000220871, RN7SKP110, ENSG00000289988, RN7SL415P, KLHL32, PNISR, ENSG00000228506, RPS3P5, LIN28B, LIN28B-AS1, ENSG00000290011, PREP, ENSG00000286084,
RNU6-527P, ENSG00000289020, MTRES1, SCML4, FOXO3, AL390208.1, CEP57L1, SMPD2, PPIL6, FIG4, AK9, GPR6, DDO, LOC100420531, LINC02527, ENSG00000226440, ENSG00000281613, RFPL4B, RPSAP45, KRT18P65, ENSG00000288916, ENSG00000289198, TSPYL4, TSPYL1, CALHM5,
ZUP1, GOPC, GJA1, HDDC2, HEY2, NCOA7-AS1, RNF146, RNA5SP217, AL034349.1, ENSG00000226149, TMEM244, AL583803.1, EPB41L2, ENSG00000288977, AKAP7, RNU4-18P, LOC100421775, TAAR3P, VNN1, RBM11P1, SLC18B1, RPS12, SNORD101, AL591115.1, TARID,
AL445190.1, MIR3662, ENSG00000236703, COX5BP2, PEX7, ENSG00000213108, AL591468.2, ENSG00000226004, ENSG00000229922, ABRACL, ENSG00000236822, ENSG00000237494, PHACTR2, UTRN, SHPRH, RAB32, LATS1, LOC645967, NUP43, RAET1E-AS1, ENSG00000201628, DCPH1, RMND1, LOC105378066, OPRM1,
ENSG00000275419, MIR1273C, LOC100421330, TFB1M, ENSG00000220347, AL355297.3, RNU6-293P, SOD2, WTAP, LOC112267977, LOC112267969, AL139393.2, AL590286.2, LOC124901499, Z97205.2, RNU6-730P, ENSG00000280057, ENSG00000249141, CCR6, HPAT5, UNC93A, AL606970.1, BX322234.2, WDR27, C6orf120,
ENSG00000285733, LINC00242, AL596442.2, PRKAR1B-AS1, MAFK, ENSG00000205971, LOC107986760, ENSG00000288792, CARD11, RNF216P1, ENSG00000188365, AC093620.1, AC092171.4, FBXL18, SNORA80D, RNU6-218P, EIF2AK1, RAC1, KDELR2, ENSG00000198580, ZNF12, ENSG00000290835, LOC107986763, C1GALT1, MIOS,
ENSG00000272894, GLCCI1, ENSG00000236414, COXFA4, AC007029.1, VWDE, AC073333.1, AGR2, LOC105375170, LOC101927609, ENSG00000283321, LOC101927769, STEAP1B-AS1, TOMM7, ENSG00000286703, HYCC1, MALSU1, AC003087.1, GSDME, OSBPL3, ENSG00000290025, CBX3, HNRNPA2B1, ENSG00000286507, HOXA-AS3,
PLEKHA8, ZNRF2, MIR550A1, MIR550B1, CRHR2, ENSG00000290103, ENSG00000223419, LSM5, AVL9, FKBP9, RPS29P14, ENSG00000228015, ENSG00000289089, AC007349.4, GPR141BP, TRGV8, ENSG00000226212, POU6F2-AS1, CDK13, ENSG00000259826, LINC01449, LINC01448, POLM, RNA5SP230, GCK,
ENSG00000279853, NUDCD3, CCM2, AC023669.2, LINC02902, LINC00525, IKZF1, COBL, AC099681.3, ZNF713, ENSG00000249773, PSPH, CCT6A, ENSG00000278205, ENSG00000289108, ENSG00000205596, AC068533.3, RABGEF1P1, ENSG00000289015, AUTS2, BCL7B, CCL26, CCL24, GSAP, PHTF2,
ENSG00000232756, ENSG00000289996, ENSG00000233491, ENSG00000235243, ENSG00000233073, ABCB4, ENSG00000270812, AC002456.1, CDK14, AC079760.1, MTERF1, LOC112267986, LRRD1, AC000065.1, TFPI2, ENSG00000234695, COL1A2, CASD1, ENSG00000279525, MIR591, DLX5, ATP5MF, ATP5MF-PTCD1, ZKSCAN5, ENSG00000273407,
CYP3A43, AC073842.1, ENSG00000289690, ENSG00000289691, TSC22D4, LRCH4, FBXO24, TFR2, SH2B2, ALKBH4, LRWD1, FBXL13, NFE4, NAPEPLD, DNAJC2, ENSG00000235354, RNU6-1322P, EFCAB10, ENSG00000290116, CCDC71L, ENSG00000225935, LOC100421901, SAMTOR, HRAT17, CAV2,
ST7-AS2, ENSG00000224136, TSPAN12, CPED1, FEZF1, FEZF1-AS1, RNU6-11P, LOC100420864, METTL2B, RNA5SP242, RNA5SP243, CCDC136, TMEM209, CPA5, AC008264.2, LOC124900236, CHCHD3, AC083870.1, ENSG00000290805, ENSG00000271414, SLC13A4, ENSG00000242771, TRBV13, ENSG00000288882, PRSS3P1,
TRBJ2-1, TRBJ2-2, TRBJ2-2P, TRBD2, KEL, FAM131B, OR2A25, RN7SL456P, RNY4, RNY3, ZNF425, ZNF282, ZNF783, ENSG00000288997, ENSG00000188707, GIMAP4, ENSG00000241134, ENSG00000289052, AC010973.1, LOC128092247, PRKAG2, RNU6-604P, LINC01003, LOC105375587, EN2,
EN2-DT, CNPY1, AC009403.3, RBM33, NOM1, ENSG00000289418, NCAPG2, ENSG00000279852, AC100810.3, CLN8-AS1, LOC105377797, ANGPT2, LOC124901872, ENSG00000291048, MFHAS1, ERI1, PPP1R3B, ENSG00000254091, ENSG00000253887, MSRA, ENSG00000260093, AC034111.2, PRSS51, AF131215.7, ENSG00000269954,
AC069185.1, DEFB134, RNU6-397P, TUSC3, ENSG00000253496, MTUS1, RPL10AP11, CSGALNACT1-AS1, LOC105379311, LINC03023, REEP4, POLR3D, MIR320A, EGR3, AC037441.2, LOC254896, ENSG00000284956, ADAM28, NEFM, KCTD9, AC009623.3, DPYSL2, LOC105379340, MIR3622B, ENSG00000279302,
MIR3622A, PBK, AC108449.3, DUSP4, ENSG00000285601, LOC107986935, NRG1-IT3, NRG1, ENSG00000253232, RNF122, ENSG00000219491, AC091182.2, AC124067.1, ENSG00000253181, ENSG00000233170, ENSG00000280064, RAB11FIP1, EIF4EBP1, RNU6-323P, PLPP5, AC087362.1, ADAM3A, ENSG00000254067, ENSG00000271938, ENSG00000289603,
PLAT, RNU6-104P, CEBPD, RNA5SP531, CLXN, ENSG00000253380, LYPLA1, XKR4, LYN, SNORA1B, CHCHD7, PLAG1, BPNT2, AC104051.1, ENSG00000253711, ENSG00000215096, LOC105375875, ENSG00000253964, RN7SKP29, SLCO5A1, SLCO5A1-AS1, ENSG00000213003, RPS20P20, TERF1, TMEM70,
RNU6-1300P, PI15, PEX2, ENSG00000288756, RNU6-1220P, STMN2, HEY1, AC009686.1, LOC105375924, IMPA1, SLC10A5, LRRCC1, E2F5, WWP1-AS1, CPNE3, DCAF4L2, RNU6-925P, DECR1, ENSG00000253394, ENSG00000253118, AC104211.3, TMEM67, AC084346.1, RPS4XP10, DPY19L4,
CCNE2, MATN2, RPL30, ENSG00000288752, RNU6-703P, MIR4471, AP003472.2, PABPC1, ENSG00000253355, AP001330.4, ODF1, FZD6, LOC105369147, NUDCD1, ENY2, ENSG00000241385, KCNV1, AC105177.1, AARD, SAMD12, ENSG00000281641, TAF2, AP005717.2, SNTB1-AS2, ZHX2,
ENSG00000272384, SACK1A, ENSG00000253258, ZHX1, TYW2, AC090198.1, CASC11, RNVU1-32, LOC124902027, DNAAF11, AF228727.1, MIR30B, ENSG00000279766, ENSG00000280035, LINC01300, TSNARE1, AC134682.1, ENSG00000253196, GLI4, TOP1MT, PYCR3, MAPK15, SPATC1, WDR97, MIR7112,
AC233992.1, SLC52A2, CPSF1, AC233992.3, ZNF517, COMMD5, ZNF252P-AS1, ZNF252P, C8orf33, AL158832.2, AL158832.1, KANK1, RNU6-1073P, RN7SL592P, SPATA6L, ENSG00000237553, ERMP1, UHRF2, AL513412.1, DMAC1, PTPRD, MPDZ, ENSG00000288876, NFIB, AL137017.1,
ENSG00000237137, CDCA4P1, RNU6-246P, AL450003.1, DENND4C, AL161909.2, SMNP, HACD4, KLHL9, CDKN2A, CDKN2B-AS1, ENSG00000284418, MOB3B, ENSG00000285103, ENSG00000287551, B4GALT1, ENSG00000270542, UBE2R2, UBE2R2-AS1, DCAF12, ENSG00000279336, RN7SL338P, TESK1, ENSG00000288586, CA9,
RNU4-53P, AL512604.3, EBLN3P, GRHPR, POLR1E, FBXO10, RNU7-124P, PIP5K1B, ENTREP1, AL162412.1, SMC5, TRPM3, ABHD17B, C9orf85, ENSG00000224820, LINC01504, LINC01474, PCSK5, VPS13A, VPS13A-AS1, GNAQ, RPS2P34, AL353774.1, FRMD3, RNU4-29P,
RMI1, AGTPBP1, LOC124900285, ENSG00000288903, LOC112268032, CDK20, SPIN1, MIR4289, S1PR3, BX470209.1, LOC101927847, SPTLC1, ENSG00000290644, AL589843.1, ENSG00000233820, MIR1302-8, XPA, NANS, ENSG00000224001, GALNT12, LOC124902229, COL15A1, ENSG00000270412, AL358937.1, ENSG00000234709,
TMEFF1, PLPPR1, ENSG00000234502, BAAT, ALDOB, SLC44A1, ENSG00000279609, TMEM38B, LOC100288416, CTNNAL1, MIR7702, RNU6-1013P, ENSG00000259953, ENSG00000225513, SNX30, ZNF883, ENSG00000291094, FAM225A, ENSG00000227482, AL138895.1, AL157829.1, LOC102724929, CDK5RAP2, MEGF9, NDUFA8,
MORN5, OR1L1, RC3H2, STRBP, DENND1A, PSMB7, ENSG00000232630, GAPVD1, ENSG00000227068, MAPKAP1, ENSG00000288995, ZBTB34, SNORA65, LRSAM1, RPL12, ST6GALNAC6, ST6GALNAC6-1, EEIG1, BBLN, SLC27A4, DYNC2I2, IER5L, AL353803.4, LOC105376292, NTMT1,
ASB6, ENSG00000224988, FNBP1, NCS1, ENSG00000289933, QRFP, FIBCD1, PLPP7, SURF1, SURF2, FAM163B, BRD3OS, LOC101928384, OLFM1, PPP1R26-AS1, PAEPP1, ENSG00000290889, ENSG00000238058, NOTCH1, LCN8, ENSG00000272679, ENSG00000273066, RABL6, CCDC183-AS1, AJM1,
AL807752.5, ABCA2, LINC02908, MAN1B1, MAN1B1-DT, RNF208, CYSRT1, BX255925.4, ARRDC1-AS1, ENSG00000255585, P2RY8, LINC00102, ARSL, BX842570.1, ENSG00000282300, RN7SKP290, OFD1, TRAPPC2, VEGFD, BMX, TXLNG, RBBP7, NHS, CHP1P3, SCML1,
PHKA2, ENSG00000286724, MIR23C, CXorf58, APOO, ENSG00000289472, PDK3, ARX, AF241728.1, ENSG00000235685, DUSP21, ENSG00000270069, RGN, RNU6-707P, EBP, ENSG00000286268, VN1R110P, AC231533.1, RNU6-29P, ACAA2P1, GATA1, PQBP1, ENSG00000279155, KCND1, SYP-AS1,
PPP1R3F, ENSG00000286181, ENSG00000290184, ENSG00000224556, TSPYL2, KANTR, AL591212.1, IQSEC2, APEX2, UBQLN2, MTMR8, AL034397.2, MIR223HG, MIR223, TAF1, HDAC8, ENSG00000285547, CDX4, XIST, ENSG00000278039, UPRT, MIR325HG, TAF9B, RTL3, ITM2A,
MIR361, RPS29P28, DIAPH2, XRCC6P5, CSTF2, DRP2, ARMCX6, TCEAL7, RAB40A, ENSG00000224031, SLC25A53, SERPINA7, MORC4, PRPS1, NXT2, ENSG00000289365, RTL9, PAK3, CAPN6, ENSG00000227864, UPF3B, ENSG00000181511, MEMO1P4, ENSG00000235189, AIFM1,
AL139234.1, ZNF280C, ENSG00000274775, ENSG00000290740, ENSG00000232787, RAP2C, RAP2C-AS1, PHF6, RPL21P133, SMIM10, RTL8C, SMIM10L2B, CT55, ENSG00000291054, ATP11C, CXorf66, LINC00632, MAGEC2, AL109653.3, MAMLD1, MTM1, RNU6-383P, VMA21, AF274853.1, NSDHL,
CETN2, PNMA3, BCAP31, TAFAZZIN, FAM50A, SLC10A3, MPP1, ENSG00000288258, CLIC2, IL9R, LINC00278, ENSG00000233070, ENSG00000231988, KDM5D, KDM5D-DT, ENSG00000277438, FAM87B, ENSG00000290784, ENSG00000272438, RNF223, C1orf159, MIR429, MIR200A, AL390719.2, TTLL10,
TTLL10-AS1, SDF4, B3GALT6, CCNL2, MRPL20-AS1, MRPL20, ANKRD65, ENSG00000274481, FNDC10, ENSG00000286989, MMP23B, TMEM52, PLCH2, AL139246.4, AL008733.1, MEGF6, GFOD3P, NPHP4, CHD5, AL031848.2, HES2, ESPN, AL031848.1, NOL9, TAS1R1,
PHF13, PER3, Z98884.1, RPL27P3, AL357552.2, SLC2A5, MIR34A, SPSB1, RPL9P11, TMEM201, ENSG00000233268, PIK3CD, CLSTN1, ENSG00000280113, CTNNBIP1-AS1, AL139424.2, DFFA, CIROZ, MASP2, SRM, RNU6-291P, MTCYBP45, AL590989.1, FBXO2, FBXO6,
ENSG00000276470, MIIP, EFHD2, LOC124903852, CELA2A, DNAJC16, AGMAT, PLEKHM2, FBLIM1, ENSG00000224321, SPEN, SPEN-AS1, ENSG00000270620, SRARP, CLCNKB, FAM131C, ARHGEF19, CROCCP3, RNU1-2, ATP13A2, ENSG00000288636, LINC02783, RCC2-AS1, RCC2, ACTL8,
PAX7, MIR4695, TMCO4, RNF186, RNF186-AS1, RN7SL304P, PLA2G2A, PLA2G5, PLA2G2C, ENSG00000289402, RPS4XP4, ECE1, ENSG00000236216, NBPF3, ZBTB40, TEX46, ENSG00000261326, E2F2, H3P1, NIPAL3, TMEM50A, ENSG00000259984, MTFR1L, AL020996.1, AL020996.3,
CEP85, LOC124904769, ENSG00000289452, RN7SL165P, ENSG00000289554, GPN2, WDTC1, ENSG00000224311, CD164L2, AHDC1, FGR, SMPDL3B, ENSG00000238231, ATP5IF1, ENSG00000290123, AL353622.2, SNHG3, SNORA73A, TRNAU1AP, SNORD99, SNORA44, RPL27P4, SRSF4, AL161638.1, MIR4420,
AL137027.1, FABP3, RNU6-40P, ADGRB2, KPNA6, TXLNA, CCDC28B, DCDC2B, AL109945.1, TSSK3, FAM229A, SYNC, NHSL3, TMEM54, AL031602.2, PHC2, CSMD2-AS1, AL122010.1, TFAP2E-AS1, CLSPN-AS1, AL591845.1, EPHA10, FHL3, MIR3659, AL442071.1,
BMP8A, PPIEL, HEYL, TRIT1, CAP1, AL031985.3, GTF2F2P2, RIMS3, MIR30C1, KCNQ4, ENSG00000233118, SLFNL1, SCMH1, LOC100418723, EBNA1BP2, CFAP57, MIR6733, TMEM125, AL139289.3, CDC20, CDC20-DT, HYI, HYI-AS1, ST3GAL3, ENSG00000236200,
MIR6079, LOC101929609, IPO13, ENSG00000288573, DPH2, DMAP1, RNU5F-1, RPS15AP11, ENSG00000226499, HPDL, ENSG00000281825, KLHL27, ENSG00000232467, ENSG00000227857, FAAH, ENSG00000232022, TMEM275, ATPAF1, ENSG00000226133, SLC5A9, RPL21P25, FAF1, C1orf185, AL162430.2, TTC39A-AS1,
RAB3B, RN7SL290P, PDCL3P6, EEF1GP7, GPX7, ENSG00000233664, ZYG11B, ECHDC2, ENSG00000237279, IFT25, LRRC42, LDLRAD1, SSBP3-AS1, SSBP3, FAM151A, LINC01755, PLPP3, ENSG00000236341, AK2P1, LOC101926964, L1TD1, ANGPTL3, ATG4C, AC096543.1, ROR1,
CACHD1, ENSG00000231622, DNAJC6, ENSG00000290094, LEPROT, DNAI4, ENSG00000289394, IL23R, C1orf141, RNU6-1031P, HNRNPCP9, GNG12-AS1, COX6B1P7, ENSG00000229440, AL691520.1, LINC02791, LRRC7, MIR186, LRRIQ3, FPGT, FPGT-TNNI3K, LRRC53, ERICH3-AS1, ACADM, ENSG00000230863,
SNORD45B, AC104458.1, ENSG00000288543, AK5, ENSG00000233099, RNA5SP20, ZZZ3, AC103591.4, GIPC2, RNA5SP22, ENSG00000233333, IFI44, AL353651.2, LOC105378810, MTND2P30, RN7SKP247, LOC101927434, ENSG00000242598, LINC01362, ENSG00000233008, TTLL7-IT1, ENSG00000271576, ENSG00000240520, LINC01555, MCOLN2
